Cell type: Mesenchymal cells, Epithelium
Species: Mus musculus
Database: singleCellBase
Papers: A large pool of actively cycling progenitors orchestrates self-renewal and injury repair of an ectodermal appendage
Tissue: Epithelium

Markers, PMID 31481792 (10):
- Pcolce (procollagen C-endopeptidase enhancer protein)
- Col3a1 (collagen, type III, alpha 1)
- Msx1 (msh homeobox 1)
- Col1a1 (collagen, type I, alpha 1)
- Nbl1 (NBL1, DAN family BMP antagonist)
- Serpinf1 (serine (or cysteine) peptidase inhibitor, clade F, member 1)
- Mfap4 (microfibrillar-associated protein 4)
- Cxcl12 (C-X-C motif chemokine ligand 12)
- Ctsk (cathepsin K)
- Prrx2 (paired related homeobox 2)
